TG(24:0/18:2(9Z,12Z)/18:3(9Z,12Z,15Z))
Homo sapiens, Harmonizome dataset HMDB Metabolites of Enzymes

Link: http://www.hmdb.ca/metabolites/HMDB47382
Set type: metabolite
Association: protein-metabolite associations by manual literature curation
Measurement: association by literature curation

Genes (34):
- APOA1 (apolipoprotein A1)
- APOA4 (apolipoprotein A4)
- APOA5 (apolipoprotein A5)
- APOB (apolipoprotein B)
- APOC3 (apolipoprotein C3)
- APOE (apolipoprotein E)
- CD36 (CD36 molecule (CD36 blood group))
- CEL (carboxyl ester lipase)
- CES1 (carboxylesterase 1)
- CETP (cholesteryl ester transfer protein)
- CPT1A (carnitine palmitoyltransferase 1A)
- CPT1B (carnitine palmitoyltransferase 1B)
- CPT2 (carnitine palmitoyltransferase 2)
- DGAT1 (diacylglycerol O-acyltransferase 1)
- DGAT2 (diacylglycerol O-acyltransferase 2)
- LIPA (lipase A, lysosomal acid type)
- LIPC (lipase C, hepatic type)
- LIPE (lipase E, hormone sensitive type)
- LIPF (lipase F, gastric type)
- LIPG (lipase G, endothelial type)
- LPL (lipoprotein lipase)
- MGLL (monoglyceride lipase)
- MOGAT1 (monoacylglycerol O-acyltransferase 1)
- MOGAT2 (monoacylglycerol O-acyltransferase 2)
- MOGAT3 (monoacylglycerol O-acyltransferase 3)
- MTTP (microsomal triglyceride transfer protein)
- P4HB (prolyl 4-hydroxylase subunit beta)
- PLB1 (phospholipase B1)
- PNLIP (pancreatic lipase)
- PNLIPRP1 (pancreatic lipase related protein 1)
- PNLIPRP2 (pancreatic lipase related protein 2 (gene/pseudogene))
- PNPLA3 (patatin like domain 3, 1-acylglycerol-3-phosphate O-acyltransferase)
- PNPLA4 (patatin like domain 4, phospholipase and triacylglycerol lipase)
- SLC27A1 (solute carrier family 27 member 1)
